tricellular tight junction
Drosophila melanogaster, FlyBase phenotype annotations (phenotypic class, or the anatomical structure affected)

Genes whose perturbation gives this phenotype (3):
- bark (bark beetle): bark<L200> (embryonic stage) PMID:32857972; bark<L200> PMID:25982676
- M6 (M6): M6<MB02608> (embryonic stage) PMID:32857972
- mud (mushroom body defect): mud<f01205> (P-stage) PMID:26886796
